# semaphorin receptor complex (GO:0002116)

Organism: Mus musculus
Source: miEAA, GO Annotations indirect mature

microRNAs (49):
mmu-miR-139-3p, mmu-miR-149-5p, mmu-miR-17-5p, mmu-miR-1894-5p, mmu-miR-194-5p, mmu-miR-1969, mmu-miR-1b-5p, mmu-miR-200b-3p, mmu-miR-200c-3p, mmu-miR-223-3p, mmu-miR-24-3p, mmu-miR-2861, mmu-miR-297b-3p, mmu-miR-3076-5p, mmu-miR-3086-3p, mmu-miR-3089-3p, mmu-miR-3091-3p, mmu-miR-30e-5p, mmu-miR-329-3p, mmu-miR-340-5p, mmu-miR-344d-3p, mmu-miR-344e-3p, mmu-miR-3473c, mmu-miR-3474, mmu-miR-362-3p,
mmu-miR-369-3p, mmu-miR-374b-5p, mmu-miR-3967, mmu-miR-410-3p, mmu-miR-429-3p, mmu-miR-466a-3p, mmu-miR-466b-3p, mmu-miR-466c-3p, mmu-miR-466d-3p, mmu-miR-466e-3p, mmu-miR-466i-3p, mmu-miR-466m-3p, mmu-miR-466o-3p, mmu-miR-466p-3p, mmu-miR-467g, mmu-miR-509-5p, mmu-miR-5121, mmu-miR-665-3p, mmu-miR-692, mmu-miR-743a-3p, mmu-miR-743b-3p, mmu-miR-758-3p, mmu-miR-880-3p, mmu-miR-9-5p
